# carbohydrate derivative biosynthetic process (GO:1901137)

Organism: Danio rerio
Source: FishEnrichr library GO Biological Process 2018
Set type: genes annotated to a Gene Ontology biological process

Genes (12):
sccpdhb, rrm2, alg11, alg2, gk5, zgc:172295, alg6, sccpdha.1, rrm2b, sccpdha.2, rrm1, alg8
